Gene set: SG in midlateral extrastriate cortex (area 19)
Species: Homo sapiens
Database: Harmonizome dataset Allen Brain Atlas Prenatal Human Brain Tissue Gene Expression Profiles
Set type: tissue
Association: gene-tissue associations by differential expression of gene across tissues
Measurement: gene expression by microarray

High expression (1641):
HNRNPM, FLNA, DDX4, LOC414300, NPY6RP, PFDN6, GLYR1, PLEKHG6, ZNF329, RANBP3, VSIG2, LINC00474, THAP3, ZNF490, TSBP1, LATS1, PTCH2, TGM7, OR5M3, ZNF146, VAV2, ABCF1, OR8B3, RAB8A, OPTC,
CASQ2, SUPT6H, TAT, RPS4X, CYLC1, MAX, TRIM41, ALKBH3, NCBP3, ADAM15, EEF1DP3, CLNK, QPCTL, LOC643438, BEND5, GALR2, RPS19, SLA2, TSR1, ZKSCAN2, ACIN1, SYT14, HYPK, LVRN, MMP25,
COX19, ILF3-DT, IQSEC3P3, LOC100287704, GOLGA6L1, ACACA, ARHGEF35, KRTAP19-2, AADAC, PRPF3, TRIM46, EMSY, FPR3, MAD1L1, BRI3, URGCP, DIDO1, SHOX, TNPO2, ZNF562, DNAJB3P, KDM7A, SFN, FBXW4, PRDM10-DT,
ATXN2L, MACROH2A2, DLEU7, TRIM26, PRR5-ARHGAP8, FCMR, ZSWIM1, RPS11, PEX11G, ANP32AP1, PRSS36, OBSCN-AS1, OTOP2, PIDD1, DAZAP1, LOC731157, NCF1, PDCL3P4, OR4A16, FASN, H3-3A, DYNC2I1, ZNF444, NVL, KLHL34,
LOC645752, RUFY4, SNRPF, FBXW4P1, PTGIR, NPAS3, ZNF746, ZNF524, OTUD5, FCAMR, PET100, ZNF764, KIF1C, PGF, ATP5PF, CSH1, LOC729409, TMEM11, SLC34A2, ROBO1, TGFB3, ZNF426, ADCY4, PIM1, NSRP1,
LIN37, MTURN, TAF15, ACHE, H2AC1, OR10G8, HNRNPH3, PRPF8, ANP32D, CATSPERG, DAPK1, FCER1A, ALX1, LOC100132240, NDUFB4, SPINK5, ZNF621, HBE1, TMEM201, UTP20, TCEAL5, RBM4B, ARL4C, FAM110A, ANP32CP,
CHRNA2, SNX29P2, LCNL1, BAZ2A, TSR2, RBM12, C22orf46P, C3orf36, RAE1, CRIPTO3, MARCHF8, LEF1-AS1, GFPT2, SAP18, LCE2C, FGF23, NLRP12, CATSPER2P1, NUDT16, UBE2I, WASHC2C, H4C12, SLC7A1, IL32, FSAF1,
CT47A3, APOBR, GPR15LG, RBM4, DNAJC4, ERCC6, MED13, CD276, SUFU, KCNS3, FKBP11, ARPIN, DEF6, RGS12, LOC100131294, PMS2P3, COA8, RBP3, ZNHIT6, SCNM1, HBA1, CARD14, OR10G2, MESTIT1, LOC401913,
MRPL27, HBZ, IFT54, NAF1, NPAS1, LOC653513, SART1, CDK11B, ZNF326, BMS1P20, PCDHB15, DOCK6, LINC01096, CNOT1, CAPN8, DIABLO, PDE4DIP, CYB5R1, RAI14, GAFA1, ZSCAN25, SGF29, CAVIN4, ASAH2, H3-5,
GAB2, BANP, CHPF, DEGS2, TOX2, MEX3A, TNFRSF10D, LINC01233, SLC6A16, PDZK1IP1, DCAF12, NSD3, HBBP1, NDUFB10, CADM4, LOC100132147, CD209, DEDD2, PGA3, RAB13, HHATL, EDN3, AFF1, LRCOL1, PRR34,
LIN54, GZMK, SELENOV, CHPF2, OOEP, QNG1, SCAND1, ZNF300P1, NOC4L, CPN1, LOC100133131, CNNM2, RABIF, API5, PLCG1, MRPL23, PMM2, RNF38, H4C11, VHL, IGIP, MTSS1, PRDM2, SNRNP35, DNASE1L1,
LCE1B, PRO2012, JARID2, CMTM2, HBA2, NME6, BAX, PRH2, SLC27A6, PCBP1-AS1, NDUFV3, LIPE, ANP32A, CNBP, MAP4K4, BCL2L2, KRT1, ZNF304, LOC100294391, THSD4, ISCU, H3-3B, NXPH2, YLPM1, GIGYF2,
S100P, DCP1A, ZRSR2, TAFAZZIN, ABCA10, SIRAL2, CCS, SEC61G, ZNF350, FRAT1, EIF5B, TRAPPC3L, LSP1, B4GALT3, TNFRSF10C, RIPOR2, GPD1, DDX39B, DHX35, COBLL1, SUPT5H, NHP2, ARL4D, LINC00574, PROK1,
LDB3, TAPT1-AS1, NDUFA2, DCX, KRT38, PSMC3IP, DOK2, HCRT, H3-4, SSC5D, ADAMTS20, ZDHHC24, TXNL4B, MRPS17, ALAS2, LGALS7, DAXX, GARIN1B, MGC27345, CETP, RBFA, ZBTB48, CERK, KCNJ5-AS1, PAQR6,
ARHGEF5, GDF11, PNMA6A, SEPTIN9, ZNF568, TPGS2, EPB42, PFKFB4, ZNF618, HSPB6, SYMPK, HCG9, OTC, ZBTB34, ZNF428, PRKCA, IKZF4, BCAR4, PAIP2B, MAF, SZRD1, SCGB1D2, HCG27, ZNF646, ZNF500,
DSCAML1, CRB3, TBX6, CIRBP-AS1, PGPEP1, HNRNPA3P1, EIF3K, CCR7, PSMB4, KMT2B, TENT5C, MAFB, ABCB1, SMIM22, DTD1, ZNF281, ARRDC4, RBM18, CIZ1, FNDC8, SPMIP10, ADIPOQ, TTLL9, HCCS, HBM,
TET3, SPSB4, CLPP, SLC4A11, DXO, DHX16, FAM170A, UPF1, TPM4, MARCO, PARD3B, CDC26, IL1RAPL2, LYL1, PACSIN2, HEMK1, CCDC22, SH3PXD2A, ST3GAL4, SCGB1D1, LUC7L2, CPED1, POLR2J4, AHSP, SOX4,
TMEM88, MAD2L2, OR11H6, ZNF107, TNFSF13, MS4A3, VPS11, ATP6V0E2-AS1, KCNU1, FOXJ2, APOL3, MED30, LINC00997, ACKR3, PWWP2A, PRDM15, FSTL4, MYH7B, OR10G7, GIPC1, TRAK2, RPP21, BCAP31, ATXN7L2, PAEP,
FUS, UBA7, CLDN17, RTF2, ARID3A, AKAP17A, LTB, LOC730183, ZBP1, DCAF15, H3C13, CHTOP, C11orf96, CERS3, TMEM80, C6orf132, TCEAL3, MDM2, SUPT4H1, BRINP2, POLR2G, EMC4, CRX, KIAA2013, SLC14A1,
IQCF6, PXDC1, CCDC9B, ITLN1, SET, YTHDF3, LOC100133091, PDCD7, CA5A, GJA4, CLECL1, SLC4A1, COX6B1, PABIR1, NDUFB11, LOC284412, SLC25A38, UCMA, CYP3A4, LRRC31, ACKR1, SLC2A7, TMEM44, VGLL4, TNNI2,
ANP32BP1, DNAJC17, LLGL2, UBE2J2, SIDT2, TSPEAR, CCDC117, HBB, ELOF1, UNC79, LOC441601, LINC02909, PIAS4, UQCR10, CARD9, SCML2, PFN2, NAT16, H3C12, WFIKKN2, SLC7A5, CEP250, YJU2B, RRN3P2, EVA1C,
KRI1, HOMER3, LAMC3, HSPA12B, RERE, RNF122, GOLGA8J, EIF3B, KCNA3, PTGDR2, SEMA3G, MTRF1, IPO8, EZHIP, ST6GALNAC2, HAPSTR1, TAS2R43, GBP5, DNASE1, KLF2, LOC646903, CES1, TXNDC11, TXNDC15, AKT2,
TRERF1, PCF11, AP5M1, SH3BGRL, KRTAP19-1, ZNF264, PRDM1, CDK11A, EIF6, EIF1P3, XPO7, COL4A1, CXorf58, CHMP2A, RGS3, TM9SF1, MED19, GUCD1, STX19, SEC61B, H2BW2, SULT1C2, COL13A1, ACTG2, LIPH,
ZNF430, WBP2, PROSER2, PLEKHG7, SNRPB2, PDSS2, PCOLCE, RETREG2, RANBP10, UPF3B, DYSF, ARHGAP11B, IQSEC1, MPP1, SLC25A37, CCN4, SPACA6, CMTR1, FETUB, PLEKHG3, QRICH1, SELENOS, PCDH12, HIRIP3, SLC24A1,
NCF1C, RIMKLA, ZNF252P-AS1, ACTN4, HNRNPA3, HEATR6, MIMS2, MRPS7, SVBP, PIGH, FMOD, ATP6V0A1, NUCLEOLIN, S100A9, WDR74, LRRC25, SASH3, RPP30, PRSS47P, NAT10, MUL1, PABPN1, USP24, LOC401777, ZSCAN2,
IFT27, FMR1NB, LRRC37A16P, CD34, SMG6, LOC441728, CHERP, GSTA5, LOC90834, YJU2, PI4KB, WDR83OS, MLKL, ITFG2, CHAF1A, COL15A1, COLEC11, AOAH, PTPRR, ICAM2, PPP1R10, BRMS1, PLAAT2, DRG1, HNRNPA0,
TRIP4, SNF8, PSMG4, FOXN1, TMEM69, HBQ1, KRTCAP2, NFE2, PRKRIP1, GPR4, GAL3ST4, AMER1, SORCS3, ABCD1, FOXA2, PCDHB12, FXYD5, MRPL21, ZKSCAN8P1, GAS2L1P2, ANP32B, RABL2A, ZNF540, PLEK2, SLCO6A1,
COL7A1, COG2, CACNG2, CPNE1, ARSF, MRPL16, XRCC1, ACVRL1, DNAJC8, ACKR4, CYP3A7, DIO2, SEPTIN7P2, ZNF668, ARFGAP1, ANKRD28, RAMAC, LIPT2, YTHDC1, MYOM1, HIC1, AIMP1, XKR9, PRDX2, SPATS2,
C1QTNF7, TWIST2, NDUFA3, TAS2R40, OR8D2, TP53INP2, RUSF1, CYB5R5, H3C15, CRABP2, LPAR1, DUSP1, YIF1A, C7, LINC00304, SENP1, CYP3A5, PKD2L2, BARHL2, EP400P1, MOB3A, NUPR1, ZNF812P, CYTL1, TCN2,
TBC1D25, LYVE1, CD70, LANCL3, SLC13A4, FGR, VSTM2A, PRPH, GDAP1L1, KRT14, APOBEC3G, ARF1, SEPTIN7, ABT1, KLK8, CICP26, GMEB1, TMEM60, UBE2Q2P1, PTMA, MYLK2, GYPB, LHX6, HILPDA, CDKN1A,
PHKB, LYSMD1, LINC00942, AGER, LUZP1, AOC3, NLRC3, IGF2, FAM13A-AS1, OR6C65, TANGO2, F10, GJA3, MKS1, ADAM32, RNASE1, KANSL1, CGNL1, NSD1, CCL14, DCUN1D3, TINF2, BCL6B, DNAJC5B, NHSL2,
LOC100132249, MYOZ3, ZNF526, ZEB1, SOX1, BBS9, POLR2J, NCF2, ZNF608, H2BW4P, RHCG, MTG2, RBP1, DDX11, GPATCH4, ITIH2, LOC283788, IFITM1, TBC1D2, FGD3, IK, ENO3, NEFH, AAK1, LHFPL4,
UBE2L3, CARD6, TMEM81, ZNF223, HNRNPL, GORASP1, COX5B, RPL27A, MROH7, KANSL1-AS1, HEPACAM2, PPP1R14B, OSBPL9, BCKDHA, SLAIN1, RNF170, RBFOX2, ZNF667, WWOX, MAML1, PCBP3, NDUFA8, S100A4, OCRL, LINC01465,
LGALS9, LILRB5, PRPF6, ATF5, BRF2, SNRPC, ALDH1A1, LMBR1L, APLNR, DHX38, PHAF1, FNIP1, IGF1R, CKM, BAGE4, SART3, HDAC9, IRF2BP1, SERPINA6, CD1C, RRN3P1, YPLR6490, UNK, ZNF516, VAMP5,
RAI2, TOMM22, ZNF44, CAVIN1, EIF1, ROR1, ARMC7, OR4C11, POLR3B, UPF3A, KLHL12, ARHGAP9, ZNF708, RPS26, BRIP1, SPG7, TNN, SERPIND1, NDUFS7, ACP5, GOLGA6L5P, SSR2, ISY1, LOC493754, NOP56P2,
UBL4B, ZNF311, DHPS, LINC00667, COA6, CXCR4, COL1A1, KCNJ15, CDK2AP2, CSNK2B, SLTM, HEXIM1, LARS2, MYOC, GCNT2, PLD2, FNBP1, ZNF284, COPZ2, CBX1, DDX18, ROBO4, PGR, F13A1, BLVRB,
MALL, WHRN, ERCC5, AMBRA1, NTN4, CIAO2B, MS4A4A, ALDH18A1, NUDT1, COL18A1, CD248, GPIHBP1, MSX1, BCL7C, GOLGA2P3Y, PDCL3, TTC21B, ZNF431, UCP3, TPRG1, MEN1, EMC3, STMP1, UGT2B28, SOX7,
HSD11B1, SCAMP5, PSMD11, RETSAT, DLX2, SEMA6A, ILF3, UGT2B7, CREBBP, GALP, OSCAR, PTOV1, WRAP73, GPR31, LINC00470, CLEC3B, PPP1R14A, MGP, CXCL12, GSTM2, AKAP5, SLAMF9, TALDO1, MAU2, HDAC8,
VNN2, HSD17B1, SOX2-OT, STX8, BAK1, TRIM62, PHRF1, CRELD1, RHOF, COL26A1, HMBOX1, MICOS10, ZNF827, SGCA, RAX, LOC392264, ICAM3, ALDH1A3, VASH1, OGFOD3, EXOC7, ZNF484, PURA, CBLN1, TEF,
PPP1R18, LGALS7B, ZNF234, FOXN2, TMX2, SLC7A9, POM121B, SEC16A, RASEF, LOC100130171, TIE1, ARHGEF1, DLX1, PPBP, CD320, DDX31, ZFYVE26, OR6C75, CHST11, ACP1, SCGB3A1, XAB2, SYT8, THRAP3, GTSF1,
SMUG1, H4C7, NFKBIB, RNF144B, LOC100147773, RXRA, HERPUD1, DDX42, ABTB2, CA4, ABCA9, C15orf40, SEC14L3, MAN1B1, REST, CHMP1B, ATP6AP1L, TAF1A, CD28, DRC10, MORC2, TLCD2, SNRPB, ZNF782, CLEC14A,
ARNT2, SCGB1D4, RCVRN, AP5Z1, GPC2, IFITM3, H1-0, HLA-DOB, PHLDB1, PRLH, SHARPIN, CIRSR, ZNF840P, NOSIP, TCF15, EGFL8, RBM22, CITED2, LMX1B, IFITM2, JTB, NXPH4, TBCC, LOC441124, C14orf119,
SPEM1, SLC6A13, COL3A1, FAM20A, ASPN, GJC3, PROSER1, HARS2, PPP1R2B, PAXIP1, FAM222A, KAT8, ITGA11, SNRPCP2, CMTM7, TEX101, RTP5, EHD2, SIRT6, OR1L6, NECTIN1, ITIH5, UNC5B, CYP1B1, H1-10,
SMARCB1, FAM221B, ZBTB25, ANKRD16, CD163, CCL13, WNT10A, TAF5L, COL4A2, CLLU1, DDX11L5, IGHMBP2, GARRE1, LOC644422, MTFP1, RCC2, LAMTOR5, PSMD8, ADARB2, APOO, SIPA1L2, CRCP, TSLIG2, FOXL2, INSM2,
TLR2, IP6K2, TNFSF13B, ZBTB24, C1orf35, LOC650157, BROX, LOC729222, TRIM10, USP4, OGN, FAM78A, ABCA12, LINC01588, RASAL2, ZNF414, SPCS2, RPP38, SPX, DYRK1A, TRIM54, TMEM200C, METAP1D, KRT10, PPP1R3C,
SUSD3, AANAT, ADAM30, PBRM1, CNOT2, SNRPD1, JAGN1, BORCS8, NFKBIZ, BCDIN3D, XAGE2, AATF, OGFOD2, LUM, SLC25A34, THYN1, SPACA3, C18ORF21, HCLS1, CBX4, GIMAP5, MMP2, TWIST1, ARHGAP11A, OIP5-AS1,
KLHL41, CSTF1, PIEZO1, VAX1, LOXL2, PPIB, TBX3, TMEM255B, GLYATL3, PRR12, IPO9, LAMB3, COX20, CLASP1, AGR2, KIF13B, H2BC26, VWA2, DEFB126, SLC71A3P, TEX14, SAMM50, PPP1R3B, LRRC4, HOGA1,
PCDHB16, DCTN5, ADAMTSL2, PROX2, FBN1, ZCCHC10, BRPF1, LINC00471, TRABD2B, ZG16B, MYH9, POTEI, RELN, MCAT, LYPD4, ZNF536, CD52, APOBEC3H, C1orf115, CCNT2, POLE3, NSFL1C, CD14, GYPC, SOX17,
CCDC9, COL6A2, GPCPD1, MTERF4, RPL35A, LOC729305, TAS2R60, WNT7A, C16orf89, PLEKHH3, BAHCC1, CTTN, SLC38A10, WDR33, NPPA, DGCR8, TAMALIN, CSNK2A1, KCTD10, RAB5A, HBG1, ZNF629, CCDC174, EMP1, SLC25A39,
DIPK2B, FOXC1, WASHC2A, DPYSL4, ATRN, COL6A1, PSMB7, ZNF454, CR1, DAB2, DMRTC2, STK10, GEMIN5, C19orf53, RPS26P11, RBBP4P1, LGALS9C, SIN3A, FAM187B, LINC01560, LOC283701, FBXO25, IMPG2, SUGT1, BRAP,
PMPCA, CCM2L, SETD4, KLC4, LOC646670, OAS2, PDZK1, DDX47, ADGRA2, DLX5, CLDN5, ZSCAN16, CHIC2, SP1, BCS1L, SMARCE1, MFAP3, GATA6, XRCC6, MTA2, RAB37, MRPS10, PTGDS, CST6, TIMM9,
ZNF69, H2BC6, RPL11, RASIP1, EFCC1, HTRA3, HTATSF1, SWSAP1, SF3B5, COLEC12, GEMIN4, IFITM4P, H2BC9, SNAPC4, TIMM10, MED25, UBAP1L, NELFCD, MAN1A1, RPS28, ID3, ZNF200, SRSF3, PTCH1, SLC2A1,
CLPTM1, RBMS1, H2BC7, RMP64, NDUFA13, OLFML3, CTNNA3, TRMT112, CNEP1R1, DNAJB6, H2BC13, H2BC10, PHF21B, PAK2, HK3, SH3BP5L, DESI2, CLCN7, LOC100131510, GSX2, KDM5B, SLC30A4, DNMT3A, VPS37A, KMT5B,
CLASRP, NDUFC1, INSL3, LINC00598, ZNF221, FXYD2, SQOR, CD226, LOC401357, ZNF34, PHACTR4, MEA1, MMACHC, ADRA2C, SLC38A5, ECM1, SRSF5, PRKX, PNOC, TEAD4, SRP68, POLR1H, SSUH2, LSM6, GPS2,
S100A12, DNM2, PIP5K1B, ECD, TGFBR3, SLC38A11, USP10, CICP22, TIMM21, SLCO5A1, TMEM234, TXNRD2, PHETA1, ZNF429, OR52B6, H3C7, PAGE5, ZNF91, SLC6A4, PANK4, TIMM23, PLN, EBP, LOC100130357, BLOC1S4,
ZNF675, WDR5B, EHMT1, CDNF, SARS1, RNF20, LOC200726, LBH, PIWIL2, USHBP1, LCMT1, CSAG4, NOL11, KLF6, RIC8B, ZFAND4, NDUFA10, ZGLP1, ELOA, MUSTN1, EFCAB3, ALDH1L2, ZC3H14, SARS2, GP5,
ANKRD7, HP1BP3, MAP4, FERMT3, CSF2RA, GOLGA6L9, DIAPH1, CORIN, LAMA2, INVS, UBE2L6, PI4KAP2, FAM135B, LEKR1, KCNQ2, HSD17B10, THSD7B, S100A8, TIPARP, SMG9, KNCN, MAGEE2, PHF21A, KCNMB1, ACTA2,
PRMT2IP, PCDHGA7, TNFRSF14, LOC730110, KMT2E, TCEAL6, CMKLR1, POGK, NKRF, FUBP1, OTUB1, WASH3P, VAMP8, MS4A6A, TCF7L1, MRPL9, CSNK2A3, KAT7, PTPRD, RETN, AIM2, FATE1, MMP11, KCTD9P6, RPL18,
STOX2, KCTD14, SUPT16H, LOC440311, FABP4, RNF166, PLEKHF1, CHCHD2P6, SLU7, RPS15, TNFRSF11A, LOC729317, C16orf96, MPZL2, EIF3L, CHD4, PSMA7, TERF2IP, USP30, ZNF880, PLBD1, NNMT, CCNK, VPS26C, ARHGEF18,
MAP3K13, ATP10A, LOC393078, LOC730234, TMEM132C, ZNF492, ADGRD1, RPL7L1, PRAM1, TMEM39B, ELP2, CDK5RAP2, ZNF962P, MXI1, POMP, TAS2R31, MYT1, TAGLN, STARD5, LSM7, PAGE2B, ZNF8, MRPL2, LHX1, LOC644006,
PZP, H2BC8, TPCN1, COL6A6, INTS3, SRSF9, RABGAP1, CENPB, MLLT11, GCC1, ZNF66, FBXO46, RNASE6, UGT2B17, SPECC1L, KCNK4, MXRA5, ESAM, GIMAP1, MED6, PRKAB1, GAPDH, ZNF574, DDR2, MRGPRF,
TIMP2, PTPN18, MIR7-3HG, CHI3L2, RBPMS, UBXN2B, LEMD2, ZSWIM4, AMIGO2, PFDN1, BPNT1, OS9, TMPRSS3, PTPN23, FBXO30, ZNF737, ZNF404, ARHGAP45, ERAL1, PRND, SULT1E1, CLK3, NBR2, RIC8A, LOC643085,
PDRG1, LOC100131532, VDAC2, H4C8, MS4A15, THOC2, PAGE2, ZNF730, AAAS, CEP131, TRIM44, LAS1L, SPON2, ZNF662, CEACAM16, SLC10A3, LOC100129492, MRGPRG-AS1, FAU, CPA3, ZNF254, ELP3, SUPT3H, DRAXIN, ATPSCKMT,
CALML6, CELF1, IKZF1, CTDNEP1, EPC2, UGT2B10, EGFLAM, ANKRD19P, OSTN, ACTL6A, MXD4, GRTP1, PNRC1, MAP3K3, CPLX2, YWHAG, DYNC1LI2, ZNF85, ADORA2A, MFAP1, BMP5, CPLANE2, PPAN-P2RY11, GTF2IP1, ETS1,
NCBP2AS2, RGN, SYNGR2, APOL4, LOC441454, RNA28S5, EMC3-AS1, MYO1B, ZNF56P, PUM2, PRKY, KRABD4, CNTNAP2, TEN1, MORC2-AS1, BUD31, MED8, LOC100128775, RAB3D, PROCR, ANAPC13, LITATS1, CD36, P3H1, TIPE2,
CREB3, TTI2, GABARAP, ADGRE2, USP21, CACNG7, TMEM140, GATC, PODXL2, ATG2B, TMED4, DBN1, ZC3H6, COLEC10, CD180, ZNF446
